Organism: Xenopus tropicalis
Source: Gene Ontology annotations
Aspect: biological process
Evidence codes: IBA biological aspect of ancestor

Genes annotated directly (2):
- slc29a1 (solute carrier family 29 member 1 (Augustine blood group)): involved in, IBA
- slc29a2 (solute carrier family 29 (equilibrative nucleoside transporter), member 2): involved in, IBA

GO term: uridine transmembrane transport
The directed movement of uridine, uracil riboside, across a lipid bilayer, by means of some agent such as a transporter or pore.
Identifier: GO:0015862
Parent terms: is a pyrimidine nucleoside transport; is a pyrimidine-containing compound transmembrane transport; is a nucleoside transmembrane transport
